Organism: Caenorhabditis elegans
Source: WormEnrichr library GO Biological Process 2018
Set type: genes annotated to a Gene Ontology biological process

Genes (16):
cdk-5, cdka-1, dhc-1, klc-2, lis-1, lnp-1, lrk-1, nud-1, nud-2, sad-1, sng-1, syd-2, unc-116, unc-16, unc-26, unc-4

Gene set: establishment of synaptic vesicle localization (GO:0097480)
